histone H4K5ac reader activity
Homo sapiens, Gene Ontology annotations

A histone reader that recognizes a histone H4 acetylated at lysine 5.

Identifier: GO:0140012
Parent terms: is a histone H4 reader activity
Aspect: molecular function
Evidence codes: IDA direct assay

Genes annotated directly (2):
- BRD2 (bromodomain containing 2): enables, IDA PMID:18406326; IDA PMID:20709061
- BRD4 (bromodomain containing 4): enables, IDA PMID:29379197
